microRNA set: GO0014065 phosphatidylinositol 3 kinase cascade
Species: Homo sapiens
Database: miEAA, miRWalk GO mature

microRNAs (65):
- hsa-miR-29b-3p
- hsa-miR-125b-5p
- hsa-miR-145-5p
- hsa-miR-181b-5p
- hsa-miR-320a-3p
- hsa-miR-29a-3p
- hsa-miR-7-5p
- hsa-miR-497-5p
- hsa-miR-100-5p
- hsa-miR-132-3p
- hsa-miR-133b
- hsa-miR-139-5p
- hsa-let-7d-5p
- hsa-miR-196a-5p
- hsa-miR-125a-5p
- hsa-miR-217-5p
- hsa-miR-192-5p
- hsa-miR-335-5p
- hsa-miR-193b-3p
- hsa-miR-205-5p
- hsa-miR-376c-3p
- hsa-miR-138-5p
- hsa-miR-194-5p
- hsa-miR-93-5p
- hsa-miR-124-3p
- hsa-miR-148b-3p
- hsa-let-7a-5p
- hsa-miR-215-5p
- hsa-miR-10b-5p
- hsa-miR-24-3p
- hsa-miR-559
- hsa-miR-126-3p
- hsa-miR-92a-3p
- hsa-miR-155-5p
- hsa-miR-590-3p
- hsa-miR-34a-5p
- hsa-miR-122-5p
- hsa-miR-383-5p
- hsa-miR-22-3p
- hsa-miR-548d-3p
- hsa-miR-326
- hsa-miR-152-3p
- hsa-miR-199b-5p
- hsa-miR-96-5p
- hsa-miR-221-3p
- hsa-miR-223-3p
- hsa-miR-370-3p
- hsa-miR-26b-5p
- hsa-miR-484
- hsa-miR-183-5p
- hsa-miR-99a-5p
- hsa-miR-21-5p
- hsa-miR-32-5p
- hsa-miR-30a-5p
- hsa-miR-1226-3p
- hsa-miR-376a-3p
- hsa-miR-199a-5p
- hsa-miR-29c-3p
- hsa-miR-769-5p
- hsa-miR-148a-3p
- hsa-let-7e-5p
- hsa-miR-20a-3p
- hsa-miR-182-5p
- hsa-miR-1-3p
- hsa-miR-331-3p
